hepatocyte growth factor receptor binding
Homo sapiens, Gene Ontology annotations

Binding to an hepatocyte growth factor receptor.

Identifier: GO:0005171
Synonyms: HGF receptor binding
Parent terms: is a growth factor receptor binding
Aspect: molecular function
Evidence codes: IDA direct assay; IPI physical interaction

Genes annotated directly (2):
- GLMN (glomulin): enables, IDA PMID:11571281; IPI with MET PMID:11571281
- ESM1 (endothelial cell specific molecule 1): enables, IPI with MET PMID:11590178
